# proline racemase activity (GO:0018112)

Organism: Homo sapiens
Source: miEAA, GO Annotations indirect mature

microRNAs (1):
- hsa-miR-124-3p
